Gene list: MDST8
Species: Homo sapiens
Database: Enrichr library DepMap WG CRISPR Screens Sanger CellLines 2019
Set type: genes whose CRISPR knockout reduces the fitness of a cancer cell line
Resource: https://depmap.org/

Genes (206):
TRIM73, FAR2, SCAP, GYPB, SUMO2, IFNA5, ARHGAP11B, HSP90B1, RHOA, LY75-CD302, TAF2, ARF6, HMHB1, MICOS10, NDUFS5, MBTPS2, TIPARP, TTC4, C4orf51, CREB1, ZNF730, MAP2K1, ISY1-RAB43, MAPK1, CPSF4,
ZNF37A, EDF1, ZRSR2, NOC4L, PGAM1, NUCB2, ZNF284, CARD17P, NOP2, ZNF141, PFDN4, RSPH10B2, NDUFAB1, PUS7, TEAD1, STK11, ANGPTL3, DIS3, KIF2A, ZNF479, ABCB1, XRN1, ATG3, NCKAP1, FTSJ3,
AMY1B, AGAP6, PFN1, CIMAP3, PFDN5, GSTA5, NOL11, LMNA, ARHGAP5, DDX3X, CTNNB1, RCOR1, GTF2IRD2B, EIF4G2, ARHGAP1, CFLAR, C17orf75, S100G, SDHD, CDK4, ACTR3, KANSL1, PDCD2, FCGR1A, EIF2B1,
CHD4, ZMAT2, LCE2B, INTS12, CDIPT, EXOC5, IGF1R, NOTCH2NLA, BAZ1B, PRRC1, TBC1D10B, ITGB5, VCX, ELOVL4, GTF2H2, ELAVL1, PGM3, WFDC13, SPIN2A, DLG5, WDR46, FOSL1, DHX35, MIR646HG, INSL5,
GLUL, SLC25A53, ATF4, DPCD, ARHGEF7, RTCB, MOB4, SNX13, PSG3, BMP5, UGT1A6, WFDC9, PAK2, CYCS, UCHL5, MDM2, SRP72, GTF3C4, UBE2N, RFPL4A, H2BC21, APIP, OCRL, CEP44, SNRNP48,
TUBB8, DCTN4, PIK3C3, TYW1, DCTD, GTF2H4, RPL22L1, KRTAP4-6, C19orf53, TIPRL, DDX19A, MLST8, HUWE1, MBTPS1, KRTAP4-8, SLC25A40, KIAA0825, RGPD4, CC2D2B, HSBP1, SLC7A5, NAA30, ARPC2, GYPE, SUCNR1,
SKAP2, COX7C, DDX55, PTPN20, ADIPOR1, KRTAP5-3, ETNPPL, LIMS1, SMIM19, METAP1, SKA3, TPI1, H2BC12, STX19, GSTA2, PPP2CA, TXNDC9, FNTB, PHYHD1, DPAGT1, MVD, PIGY, PCDHA10, RAB28, VNN2,
YEATS4, ARPC5, ANKRD36, RASA4B, TAAR1, GTF2IRD2, DDX42, RCN2, NXF2, FER, ARHGAP11A, MLX, ZNF763, G6PC2, TLK2, PFDN1, ZNF85, CPA6, HSPD1, H2BC5, H2BC18, CLCC1, PTPA, SASS6, WDR74,
ZNF705D, ANGEL2, EXTL2, ZKSCAN5, DEFB103A, DDX51
